Transcription factor: PAX6 (paired box 6)
Species: Homo sapiens
Database: TFLink, small-scale evidence

Targets (17):
- ETS1 (ETS proto-oncogene 1, transcription factor): inferred by curator [TRED]; PMID 17202159
- FABP7 (fatty acid binding protein 7): inferred by curator [TRRUST]; PMID 29087512, 22583899
- GCG (glucagon): inferred by curator [TRRUST]; PMID 29087512, 21824252
- GCK (glucokinase): inferred by curator [TRED]; PMID 17202159
- ITGA5 (integrin subunit alpha 5): inferred by curator [TFe_via_DoRothEA, TRED, TRRUST]; PMID 10954416, 17202159, 29087512, 22458515
- ITGB1 (integrin subunit beta 1): inferred by curator [TFe_via_DoRothEA, TRED, TRRUST]; PMID 10954416, 17202159, 29087512, 22458515
- KRT12 (keratin 12): inferred by curator [TRED, TRRUST]; PMID 17202159, 29087512, 9856765
- L1CAM (L1 cell adhesion molecule): inferred by curator [TRED]; PMID 17202159
- MAP4K2 (mitogen-activated protein kinase kinase kinase kinase 2): inferred by curator [TRED]; PMID 17202159
- MET (MET proto-oncogene, receptor tyrosine kinase): inferred by curator [ReMap, TRRUST]; PMID 29126285, 29087512, 19651775
- MITF (melanocyte inducing transcription factor): inferred by curator [TRED]; PMID 17202159
- MMP2 (matrix metallopeptidase 2): inferred by curator [TFe_via_DoRothEA, TRRUST]; PMID 17047041, 29087512, 22458515
- PCSK1 (proprotein convertase subtilisin/kexin type 1): chromatin immunoprecipitation assay, inferred by curator [GTRD, TRRUST]; PMID 27924024, 29087512, 19034419
- PDHX (pyruvate dehydrogenase complex component X): chromatin immunoprecipitation assay, inferred by curator [GTRD, TRED, TRRUST]; PMID 12783165, 17202159, 29087512, 27924024
- PROX1 (prospero homeobox 1): inferred by curator [TRRUST]; PMID 11554737, 29087512
- SIX3 (SIX homeobox 3): inferred by curator [TRRUST]; PMID 11554737, 29087512
- SLTM (SAFB like transcription modulator): chromatin immunoprecipitation assay, inferred by curator [GTRD, ReMap, TRRUST]; PMID 29126285, 29087512, 19651775, 27924024
